# MET (MET proto-oncogene, receptor tyrosine kinase)

Organism: Homo sapiens
Source: KEA3, mentha library
Content: binding partners from mentha

Interacting proteins (117):
ABL2, BCAR3, BLK, BTK, CASP3, CBL, CBLC, CD44, CDH1, CEACAM21, CRK, CTNNB1, DCN, EGFR, ERBB3, FBXO6, FES, FGR, GAB1, GAB2, GGA3, GLMN, GNG12, GRB14, GRB2,
GRB7, HCK, HGF, HGFAC, HGS, HSH2D, HSP90AA1, HSP90AB1, HSPA4, INPPL1, ITK, KDR, LAMP1, LAPTM4B, LCK, LGALS9, LRIG1, LYN, MATK, MET, NCK1, NCK2, PASK, PCBP1, PIK3R1,
PIK3R2, PIK3R3, PKM, PLCG1, PLCG2, PLG, PLXNB1, PLXNB2, PLXNB3, PTK6, PTPN1, PTPN11, PTPN12, PTPN3, PTPRB, PTPRC, PTPRG, PTPRJ, PTPRK, PTPRO, RANBP10, RANBP9, RASA1, SCGB1D1, SCRIB,
SH2B1, SH2B2, SH2B3, SH2D1A, SH2D1B, SH2D2A, SH2D3C, SH3BP2, SH3KBP1, SHB, SHC1, SHC2, SHC3, SHC4, SHD, SLA2, SOCS1, SOCS2, SOCS3, SOCS5, SOCS6, SOS1, SPSB1, SPSB2, SPSB3,
SPSB4, SRC, STAP1, STAT3, STUB1, SYK, TEC, TNS1, TNS2, TNS3, TNS4, TXK, VAV2, VAV3, YES1, YWHAZ, ZAP70
